microRNA set: positive regulation of peptidyl-serine phosphorylation
Species: Mus musculus
Database: miEAA, miRPathDB GO Biological process mature

microRNAs (2):
mmu-miR-186-5p mmu-miR-142a-5p
